MP_ABNORMAL_EYE_POSTERIOR_CHAMBER_MORPHOLOGY
Mus musculus, MSigDB 2026.2.Mm, Mammalian Phenotype Ontology

any structural anomaly of the ring-like space, filled with aqueous humor, between the iris/pupil anteriorly and the lens and ciliary body posteriorly

Exact source: MP:0005299

Members (34):
Anln Brd4 Cd320 Crim1 Ctbp2 Cyb561d2 Defb47 Dscaml1 Erg Galntl5 Garin4 Il12rb1 Lemd2 Lep Nlrp2 Nr1d1 Nudt5 Pex19 Prg2 Prss56 Psma5 Pxdn Rd3 Slc44a1 Spidr
Syp Tfeb Tgfb2 Tnpo2 Tnrc18 Vps9d1 Zbtb5 Zfp300 Zfp395
